# Chromatin remodeling and transcriptional regulation 1

Organism: Homo sapiens
Source: Harmonizome dataset CM4AI U2OS Cell Map Protein Localization Assemblies
Set type: biological term
Association: protein-biological term associations from integrated AP-MS interactions and IF imaging
Measurement: association by data aggregation

Genes (11):
CCDC106 FOXJ2 GTF2IRD1 HDAC3 JADE1 KANSL1L NCOR1 PCIF1 QSER1 SLF2 STK38
